NFAT5 (nuclear factor of activated T cells 5)
Homo sapiens, ChEA3 tissue library, muscle

Content: genes co-expressed with the factor in samples of this tissue

Co-expressed genes (300):
AP000769.1 KMT2E BRAF ZFC3H1 KMT2A NIPBL SCAF11 NF1 AFF4 USP34 WDFY3 MON2 LRRTM2 AC092881.1 LYST PFN1P2 PHC3 DMTF1 MKLN1 NOTCH2NLA JMJD1C SETD2 BOD1L1 SON ZNF655
CHD1 ATXN7 INO80D AKAP11 CPLANE1 NKTR SREK1 SMG1 PRRC2C LHFPL5 MARCHF1 BPTF LATS1 SMG1P3 RESF1 ANKRD12 MYSM1 HIVEP1 DGKH AHI1 NUFIP2 DMXL2 ZNF207 SMCHD1 BDP1
AGO3 GDAP2 CLOCK ZNF292 CHD9 TET2 MDM4 SMG1P1 ARID2 RP11-157K17.5 ZEB2 VPS13B CDC42BPA CHD2 DICER1 BRD7P4 DHX36 RP11-351O1.4 NSD3 ANKRD17 NR2C2 MAPK6P3 ARHGAP26 BAZ2B SYNRG
GOLGB1 BMPR2 ATAD2B PARP8 PSMD10P1 SHOC1 NAIP TASOR2 ITPR2 RP1-37M3.8 HYCC2 CBLB ALMS1 DENND4A ZNF587B LPP AC016549.1 PLEKHA3 NHSL2 AC079753.4 ZNF800 DST RP11-437B10.1 ZNF587 NPIPB4
MAP3K2 HLA-DPB2 PHIP REV3L CEP95 QSER1 ZNF451 ATXN2 RP11-420A21.1 SENP6 EFCAB13 RFX3 OGT ANKRD36 MBD5 UTRN TAC4 SYNE1 BMP2K RPS20P31 CDK12 ATRX DIP2C-AS1 PPP1R12A KMT2C
DMXL1 GCC2 SBF2 RP11-526D8.11 HMBOX1 RP11-157L3.11 ASH1L ARFGEF1 PDS5B TRIM33 PAN3 RP11-274B21.1 FCF1P5 AAK1 RP11-453N18.1 ZNF81 TMEM33 RSF1 ZNF621 RP11-568G11.4 PCNX1 ETV6 AK3P5 ARID4A DDX18P1
TAS2R30 ZNF442 ZKSCAN8 KIAA0825 MAK NPIPB5 TAOK1 TRPM7 INTS6 PIK3C2A PIAS1 AC124914.3 ANKRD44 POU2F1 PLET1 LRCH3 CRLF3 FBXL20 COBLL1 PTTG1P1 GPATCH2L RP11-95J11.1 HOOK3 DDX6 FOXP1
OTULIN FER ADGB ZNF141 ZNF460 PDZD8 RP11-474L11.5 USP3 ARID4B RP11-330C7.3 SLC30A4 AKAP13 SP1 ZNF814 CDK13 UBR5 HSPE1P28 ANKRD36C ARHGAP5 ERCC6L2 PURA RP11-393I2.2 VPS13C IFNW1 ELK4
ARIH1 PRSS48 ZC3H11A NCOR1 ATM ZBTB37 PHF3 MTMR7 SMAD2 PHLPP2 IFNK PLEKHH2 GCNT7 NPAT NBPF19 RNF169 AGO2 NBEAL1 PCNX4 CFLAR LCOR RP11-589M4.4 BTBD7 RP11-182I10.2 RBM39
PBRM1 RAPGEF6 RP11-114M5.1 RC3H1 BIRC6 RPS15AP16 LRRC37A4P SETX RRP8 PIKFYVE EBLN2 ZBED6 SUZ12P1 SETP10 ANKRD36B DGKE MTCYBP14 LRRC37B TENT2 RP11-2H8.4 RALGAPB UGT1A7 AC159540.14 ZNF782 RBMS3
MXD1 HECTD4 NCKAP1L MED13L NEBL RP11-631M6.3 BRWD3 ZFYVE16 AC002543.2 VMP1 AC002400.1 RP11-345I18.4 PTPRC SORL1 CFAP44 HMGB3P14 PRR14L EP300 KAT6A ARHGEF12 NCR3LG1 ARAP2 RP11-117N2.2 EEA1 TAS2R18P
RP1-168P16.3 HELZ CC2D2A FAM13B RUFY2 RUFY3 CTD-2381F24.1 GK5 MYCBP2 TNRC6B MARK2P8 BICD1 BLTP1 ZNF529 ROCK1 FNIP2 CRYZP1 RP11-571F15.2 LRIG2 RP11-311B14.1 SKIL SESTD1 AL138479.3 TLK1 SUMO2P8
